PRKCE (protein kinase C epsilon)
Homo sapiens, KEA3, prePPI library

Content: binding partners predicted by PrePPI

Interacting proteins (808):
AAK1, ABCB6, ABI1, ABI2, ABI3, ABL1, ABL2, ABR, ABTB2, ACACA, ACAP2, ACTA1, ACTB, ACTC1, ACTN1, ACTN2, ACTN3, ACVR1, ACVR1B, ACVR1C, ACVR2A, ACVR2B, ACVRL1, ADAP1, ADIPOQ,
ADNP, AFAP1, AKAP9, AKT1, AKT2, AKT3, ALK, AMHR2, ANK2, ANKAR, ANKIB1, ANKRD13C, ANKRD24, ANKRD34B, ANKRD37, ANKRD44, ANKRD50, ANKRD65, ANKRD9, ANKS3, AP3D1, APOA1, APP, ARAF, ARHGEF18,
ARRB2, ASB10, ASB16, ASPG, ATF2, ATG5, ATM, ATP1B1, ATP2C1, ATP5F1A, ATP5F1B, ATXN1, AURKA, AURKB, AURKC, BAD, BARD1, BARHL2, BAX, BCAR1, BCL2, BCL3, BCL6, BCR, BLK,
BMPR1A, BMPR1B, BMPR2, BMX, BRAF, BRCA1, BRD4, BRSK1, BRSK2, BTK, BTRC, BUB1, BUB1B, C1QA, C2CD3, CACNA2D1, CAMK1, CAMK1D, CAMK1G, CAMK2A, CAMK2B, CAMK2D, CAMK2G, CAMK4, CAMKK1,
CAMKK2, CAMKV, CAMTA2, CASK, CASP3, CAV1, CBLB, CCDC88A, CCNB1, CCND1, CCND2, CCND3, CCNG1, CCNY, CD28, CD4, CD44, CD74, CD80, CD81, CDC37, CDC42, CDC42BPA, CDC42BPB, CDC42BPG,
CDK1, CDK10, CDK11A, CDK11B, CDK13, CDK14, CDK15, CDK16, CDK17, CDK18, CDK2, CDK20, CDK5, CDK5R1, CDK5R2, CDK6, CDK7, CDK9, CDKL1, CDKL2, CDKL3, CDKL4, CDKL5, CDKN2A, CDKN2C,
CFLAR, CFTR, CHAT, CHEK1, CHEK2, CHUK, CILK1, CIT, CLK1, CLK2, CLK3, CLK4, CNKSR3, CNN1, COPB1, COPB2, COQ8B, CREBBP, CRIP2, CSK, CSNK1A1, CSNK1A1L, CSNK1D, CSNK1E, CSNK1G1,
CSNK1G2, CSNK1G3, CSNK2A1, CSNK2A2, CSNK2A3, CSNK2B, CSRP3, CTNNB1, CUL1, CUL2, CUL3, CUL4A, DAB2IP, DAPK1, DAPK2, DAPK3, DBNL, DCLK1, DCLK2, DCLK3, DDR1, DDR2, DDX3X, DGKZ, DIPK1B,
DLG4, DMPK, DOCK7, DPF1, DSP, DSTYK, DVL2, DVL3, DYRK1A, DYRK1B, DYRK2, DYRK4, EGFR, EIF2AK1, EIF2AK2, EIF2AK3, EIF2AK4, EIF2S1, ELAVL1, ELAVL3, ENO1, EP300, EPHA1, EPHA10, EPHA3,
EPHA4, EPHA5, EPHA6, EPHA8, EPHB1, EPHB2, EPHB4, EPHB6, ERBB2, ERBB3, ERBB4, ERN1, ERN2, ESPN, ESR1, ESRRA, ESYT2, EZR, F2, FASLG, FBXW7, FEM1A, FEM1B, FEM1C, FER,
FES, FGD2, FGFR1, FGFR2, FGFR3, FGFR4, FHL2, FKBP1A, FLT1, FLT4, FN1, FRK, FYN, FZR1, GABPB1, GABPB2, GAD1, GAD2, GAK, GALNT1, GIT1, GJA1, GNA12, GNA13, GNAO1,
GNAS, GNAZ, GRB10, GRB2, GRIN1, GRIN2B, GRIN2D, GRK1, GRK2, GRK3, GRK4, GRK5, GRK6, GRK7, GRM5, GSK3A, GSK3B, GUCY2C, GUCY2F, H1-1, HCLS1, HDAC1, HDAC4, HDAC6, HIF1A,
HIPK1, HIPK2, HIPK3, HIPK4, HK2, HNRNPA2B1, HNRNPD, HNRNPDL, HNRNPH1, HNRNPK, HSP90AA1, HSP90AB1, HSPA1L, HSPA4, HSPA5, HSPA8, HSPB1, HSPD1, HUNK, IBTK, IGF1R, IKBKB, IKBKE, IKBKG, IL12RB1,
IL22RA2, IL31RA, IL32, IL6ST, ILK, INSR, INSRR, INVS, IRAK1, IRAK2, IRAK3, IRAK4, IRS1, IRS2, ITCH, ITGA5, ITGB1, ITGB2, ITGB3, ITK, ITSN1, JAK1, JAK2, JAK3, JUN,
KALRN, KAT5, KEAP1, KIDINS220, KIT, KRT1, KRT18, KRT8, KSR1, KSR2, LATS1, LATS2, LCK, LDB3, LIMK1, LIMK2, LMNA, LMTK1, LMTK2, LRRK1, LRRK2, LTK, LYN, MADD, MAK,
MAP2K1, MAP2K2, MAP2K3, MAP2K4, MAP2K5, MAP2K6, MAP2K7, MAP3K1, MAP3K10, MAP3K11, MAP3K12, MAP3K13, MAP3K14, MAP3K15, MAP3K19, MAP3K2, MAP3K20, MAP3K21, MAP3K3, MAP3K4, MAP3K5, MAP3K6, MAP3K7, MAP3K8, MAP3K9,
MAP4K1, MAP4K2, MAP4K3, MAP4K4, MAP4K5, MAPK1, MAPK10, MAPK11, MAPK12, MAPK13, MAPK14, MAPK15, MAPK3, MAPK4, MAPK6, MAPK7, MAPK8, MAPK8IP3, MAPK9, MAPKAPK2, MAPKAPK3, MAPKAPK5, MARK1, MARK2, MARK3,
MARK4, MAST1, MAST2, MAST3, MAST4, MASTL, MATK, MEIS1, MELK, MERTK, MIB2, MINK1, MKNK1, MKNK2, MLXIPL, MOK, MOS, MRE11, MTOR, MUL1, MUSK, MYH2, MYH6, MYH7, MYH9,
MYLK, MYLK2, MYLK3, MYLK4, MYO3A, MYO3B, NACC1, NANOG, NCK1, NCK2, NDFIP2, NEDD4, NEDD4L, NEK1, NEK10, NEK11, NEK2, NEK3, NEK4, NEK5, NEK6, NEK7, NEK8, NEK9, NF2,
NFKBIA, NGEF, NIM1K, NLK, NOTCH1, NOTCH2, NOTCH4, NPR1, NR4A1, NRBP1, NRBP2, NRK, NTRK1, NTRK2, NTRK3, NUAK1, NUAK2, NUMB, OBSCN, OPRD1, OXSR1, P4HA2, PAK1, PAK2, PAK3,
PAK4, PAK5, PAK6, PDCD6, PDGFB, PDGFD, PDGFRA, PDGFRB, PDLIM5, PDPK1, PDPK2P, PEAK1, PEBP1, PECAM1, PHB1, PHIP, PHKG1, PHKG2, PHLDA3, PIK3C2A, PIK3C2B, PIK3CA, PIK3CB, PIK3CD, PIK3CG,
PIK3R2, PIK3R4, PIM1, PIM2, PIM3, PINK1, PKIA, PKM, PKMYT1, PKN1, PKN2, PKN3, PLAA, PLCB1, PLCB2, PLCB3, PLCB4, PLCD1, PLCD3, PLCE1, PLCG2, PLEKHG5, PLK1, PLK2, PLK3,
PLK4, PLK5, PNCK, PPARGC1A, PPFIA2, PPFIA3, PPFIA4, PPP1CA, PPP1CB, PPP1R12A, PPP1R12B, PPP1R13B, PPP1R14A, PPP1R16A, PPP1R2, PPP1R27, PPP2CA, PPP2CB, PPP2R1A, PRAG1, PRKAA1, PRKAA2, PRKACA, PRKACB, PRKACG,
PRKAG2, PRKAR1A, PRKAR1B, PRKAR2A, PRKAR2B, PRKCA, PRKCB, PRKCD, PRKCE, PRKCG, PRKCH, PRKCI, PRKCQ, PRKCZ, PRKD1, PRKD2, PRKD3, PRKG1, PRKG2, PRKX, PRKY, PRLR, PRP4K, PSKH1, PSKH2,
PSMD1, PSMD4, PTEN, PTK2, PTK2B, PTK6, PTK7, PTPA, PTPN11, PTPN9, PTPRO, PXK, RAB27A, RAB6A, RAC1, RACK1, RAF1, RAP1A, RAP1B, RAP2B, RAPGEF3, RAPGEF4, RARA, RASA1, RASGRP3,
RBPMS, RELN, RET, RHOA, RHOB, RIMS4, RIOK3, RIPK1, RIPK2, RIPK3, ROCK1, ROCK2, ROR1, ROR2, RPS27L, RPS3, RPS6KA1, RPS6KA2, RPS6KA3, RPS6KA4, RPS6KA5, RPS6KA6, RPS6KB1, RPS6KB2, RPS6KC1,
RPS6KL1, RSKR, RUNX3, RYK, SBK1, SBK2, SBK3, SCYL1, SCYL2, SCYL3, SFN, SGK1, SGK2, SGK3, SH3RF1, SHC1, SIK1, SIK2, SIK3, SIN3A, SIRT1, SLC25A4, SLC25A5, SLC4A3, SLK,
SMAD3, SMAD4, SMAD6, SMAD7, SMG5, SMURF1, SNCA, SNRK, SOCS1, SOCS3, SOS1, SPEG, SQSTM1, SRC, SRMS, SRPK1, SRPK2, STAM, STAM2, STAT1, STAT5A, STAT5B, STK10, STK11, STK17A,
STK17B, STK24, STK25, STK26, STK3, STK31, STK32A, STK32B, STK32C, STK33, STK35, STK36, STK38, STK38L, STK39, STK4, STK40, STKLD1, STRADA, STRADB, SUMO1, SYK, TAF1, TAOK1, TAOK2,
TAOK3, TBCK, TEC, TEK, TERF1, TESK1, TESK2, TEX14, TGFBR1, TGFBR2, TIA1, TIAL1, TIAM1, TIE1, TLK1, TLK2, TNF, TNFSF14, TNIK, TNK1, TNK2, TNKS, TNNC1, TP53, TP53RK,
TP73, TPST1, TPST2, TRAF2, TRAF3, TRAF6, TRIB1, TRIB2, TRIB3, TRIM28, TRIO, TRPV1, TSSK1B, TSSK2, TSSK3, TSSK4, TSSK6, TTBK1, TTBK2, TTK, TUBB, TUBB4B, TUFM, TYK2, UBE2B,
UBE2D1, UBE2D2, UBE2D3, UBE2E1, UHMK1, ULK1, ULK2, ULK3, ULK4, UNC13B, UNC13D, VAV1, VAV2, VAV3, VCP, VDAC1, VDR, VEGFB, VRK2, VRK3, VTN, WNK1, WNK2, WNK3, WWOX,
YWHAB, YWHAE, YWHAG, YWHAH, YWHAQ, YWHAZ, ZAP70, ZBTB16
